# Gata1 (GATA binding protein 1)

Organism: Mus musculus
Source: DoRothEA
Confidence scale: A (highest, curated) to E (lowest, predicted from motifs or co-expression)

Confidence A, negative mode of regulation (1):
Hemgn

Confidence A, positive mode of regulation (11):
- Aggf1 (angiogenic factor with G patch and FHA domains 1)
- Alas2 (aminolevulinic acid synthase 2, erythroid)
- Ccr3 (C-C motif chemokine receptor 3)
- Cops5 (COP9 signalosome subunit 5)
- Cybb (cytochrome b-245, beta polypeptide)
- Epo (erythropoietin)
- Gfi1b (growth factor independent 1B)
- Gp6 (glycoprotein 6 platelet)
- Nfe2 (nuclear factor, erythroid derived 2)
- Tbxa2r (thromboxane A2 receptor)
- Wt1 (WT1 transcription factor)
